# GTPase activator activity (GO:0005096)

Organism: Caenorhabditis elegans
Source: WormEnrichr library GO Molecular Function GeneRIF Predicted zscore
Set type: genes predicted for the term from their co-expression with genes already linked to it

Genes (200):
pat-9, egl-27, F57A8.1, unc-34, ptp-3, klp-11, cam-1, crb-1, C09F5.1, dgn-1, ebax-1, dcp-66, sdn-1, syd-9, ceh-58, pqn-20, goa-1, pqn-80, cdc-25.2, syg-2, wnk-1, mig-15, dpy-22, pqn-73, mnp-1,
pha-4, afd-1, epc-1, igcm-3, col-121, sam-10, ptr-25, F07C6.4, gpb-1, F14B4.1, mig-38, F35D2.3, dip-2, W06H8.6, M01B12.4, din-1, ceh-20, scd-1, syd-2, sup-37, ark-1, set-19, ttbk-7, tres-1, lin-36,
cwn-2, sup-26, egl-30, ddr-2, ttyh-1, chts-1, insc-1, dsh-1, atf-2, cbp-1, F26F12.3, C05A9.2, kal-1, flcn-1, pac-1, dpy-21, ddr-1, lin-59, lat-1, let-711, osg-1, bet-1, rab-11.1, dex-1, agr-1,
ephx-1, cutl-28, let-60, gei-4, ifa-3, rin-1, F13C5.2, grdn-1, daf-19, csnk-1, cey-1, pis-1, K01A2.3, mig-6, ldb-1, T09B4.5, cnt-2, R148.5, tag-273, frl-1, mab-20, K09F5.6, pros-1, let-526, C16H3.3,
flh-2, zfp-1, F47G4.4, skr-21, csk-1, ZK287.1, R02D5.1, bed-2, K10C3.4, pqn-41, nlr-1, vab-23, rga-2, let-19, irx-1, spc-1, mec-8, spat-3, aqp-2, src-1, W03G11.4, ZK1010.8, ajm-1, pqn-87, apb-1,
mel-11, chd-7, kin-19, let-418, set-16, mig-10, C52B9.8, unc-84, vab-3, ten-1, gei-13, spk-1, smp-1, dlg-1, twk-31, sax-3, dyf-7, pptr-1, epn-1, vab-1, madd-2, F57G12.1, pop-1, egl-46, lrch-1,
F46H5.4, zag-1, Y50D7A.8, exc-4, clec-78, lron-11, unc-70, hmr-1, C17H11.6, C06B8.7, coh-1, tam-1, F53B3.5, mbk-2, dpy-27, tol-1, ccep-290, lgl-1, ceh-27, gsp-1, hbl-1, cdh-9, ced-11, plx-2, toca-1,
eya-1, miz-1, gogo-1, tsp-17, alg-1, lin-66, nosr-1, tcl-2, ftt-2, F11D5.1, F52G3.1, jmjd-3.1, F20C5.6, pqn-15, hmp-1, apl-1, dpy-14, T20F5.4, let-607, magu-4, R04E5.8, dpy-17, nab-1, B0353.1, lit-1
